RPL35P5 (Homo sapiens): relations recorded in curated interaction databases

RPL35P5 interacts with CUL2 (BioGRID) [PMID 17353931]; PACSIN3 (BioGRID) [PMID 17353931].